# Aceruloplasminemia

Organism: Homo sapiens
Source: Enrichr library Jensen DISEASES
Set type: genes associated with a disease
Resource: http://diseases.jensenlab.org/

Genes (16):
SLC40A1 HAMP FA2H SFXN1 CP DCAF17 HEPH ATP13A2 SLC33A1 TF PANK2 TFR2 FTL PLA2G6 SLC11A2 HJV
